Organism: Mus musculus
Source: miEAA, GO Annotations indirect mature

microRNAs (6):
- mmu-miR-24-3p
- mmu-miR-339-3p
- mmu-miR-466d-5p
- mmu-miR-466i-5p
- mmu-miR-466k
- mmu-miR-466l-5p

microRNA set: endothelin maturation (GO:0034959)
